Set: CUT catabolic process (GO:0071034)
Species: Saccharomyces cerevisiae
Database: YeastEnrichr library GO Biological Process 2018
Set type: genes annotated to a Gene Ontology biological process

Genes (14):
NAB3 SKI6 AIR1 LRP1 PAP2 MTR3 MPP6 RRP40 RRP6 NRD1 TRF5 RRP4 AIR2 DIS3
